Transcription factor: ZNF266 (zinc finger protein 266)
Species: Homo sapiens
Database: ChEA3 tissue library, fibroblast
Content: genes co-expressed with the factor in samples of this tissue

Co-expressed genes (300):
RPL26P9, TRAPPC2P2, FAHD2P1, RP11-115C21.4, CASP5, PTGES3P4, CYP24A1, ALG1L12P, RP11-365D23.2, RP11-584P21.4, RP3-418A9.3, ALG1L8P, RP11-132J14.3, SPATA46, BMS1P13, CELA2A, RP3-449O17.1, SFTPD, RP11-480I12.9, NDUFA9P1, RFESDP1, RPL23AP50, PFN1P11, CTD-2026D20.3, BRDT,
ATP1B4, HYAL4, AC004987.9, HMGN2P38, SNX29P2, RPL31P13, FUT6, AC009474.1, RP11-809N15.3, CEACAM22P, RUNX1T1, RP11-27I1.6, IQCC, TASL, WNT9B, ARL11, PRSS40A, RP11-766H1.1, RP11-576N17.4, WHAMMP3, TMEM105, LA16C-431H6.6, RD3, TOR1AIP2, RP11-44N12.4,
SLC26A8, RP11-70F11.2, SIDT1, SLC47A2, CLEC7A, AEBP2, RP11-328J14.2, CTD-2195M18.2, CTD-2017D15.1, RSPH10B2, NYAP2, FTLP2, ATP5MGP4, PRR19, RP11-64K7.1, GLRA1, CTB-134H23.3, CTB-10G5.1, RSPH10B, CAPZA1, RP11-85D18.1, SEC14L4, LIG4, AGXT, CD300LG,
KCNC2, HSP90AA6P, INGX, RP11-624J6.2, HLTF, RP11-205A8.3, RAP2B, RP11-1259L22.2, RP11-111F16.2, PCMTD1P7, POU5F1B, MTPAP, VAV1, RAB5CP1, ZNF763, ERMAP, ZNF879, RP13-198D9.4, SLC15A2, RP11-170N16.2, TBC1D27P, TXLNA, CTD-2547L16.3, IGHVII-30-43, CD22,
UBE4A, FAM197Y2, OR7E109P, CAGE1, PTPN7, GMFG, RPS6P20, COG6, EIF1AXP2, TMC2, FAM9C, ZNF345, LSM12, TRPM8, MKRN9P, RP11-317G22.2, CCDC150, AC131056.6, VENTXP4, NLRP12, PRRG4, EYA3, MRLN, PRKY, AC156455.2,
AC005094.2, TRA2A, LILRB1, SOX7, WFDC8, DUOX1, STMND1, RP11-405L18.4, CTC-281F24.3, CDH17, UGT1A1, AL354828.2, SFTPB, GP2, RP11-333E13.4, CFAP97D1, MYO1F, HSPE1P10, ETNK1, MDS2, SGSM1, FER1L5, OR1H1P, MRPL57P7, NOS2P3,
DNAAF1, AC114737.3, RENBP, SPN, ARHGDIG, RP11-217O12.1, RP11-79P5.10, HAMP, MAGEB10, AC104651.2, TRIM73, KRT42P, BCS1L, TCERG1L, RP11-263I1.1, HMGB3P9, SRSF6, KCNA7, MORN1, C1orf174, RPS6KL1, AMZ1, PIWIL1, SLC52A1, ZNF843,
TMEM14EP, CRX, ZNF785, RRN3P1, IKZF3, RP11-567M21.3, RASSF6, YWHAQP5, RP11-169K17.2, CA5A, MAST1, CEACAM8, WDR97, NOS1, SIGLEC10, KIR3DX1, PDE6A, MAP4K1, ATP5MFP6, TMEM41B, AC110926.4, TRIM59, TARBP1, BICC1, HERC2P3,
RP11-72B4.2, SNRPEP2, PRAM1, FTLP6, CTB-179I1.1, FCRL2, KCNK3, PRADC1P1, EFCAB3, SPCS2P4, RP11-566K19.12, AC067940.1, DGKB, TRPM7, CYP1A2, SLC38A4, PTMAP5, ZNF132, PSPN, ZNF674, KLRC1, TBL1XR1, TMEM78, AC074141.1, LRMDA,
RP11-270M14.1, PSG10P, LETM1, SLX4IP, ATP1A4, NAA25, TMEM33, RP11-470B22.1, SLC14A2, EEF1GP1, FRRS1L, FRMD1, ZNF681, PPP1CB, PSME2P2, CACUL1, ACER1, CSNK1A1, CCT6A3P, GS1-165B14.2, DIRAS2, ASRGL1, ZFX, TMEM266, LTN1,
RPL34P6, CNOT9, RP11-124D2.7, FGD5P1, CCDC144BP, C2orf81, SLC19A3, ZNF396, RP11-266I3.1, TMEM145, NWD1, HAVCR1, RP11-159D12.5, RP11-339B9.1, CARD14, DMC1, RP11-231P20.6, MTCO1P25, MRPL57P8, AGBL4, ZNF19, TCF23, NBPF20, WSB1, GPR157,
ZNF606, C1GALT1P3, NBPF17P, TNFSF14, DNAJC3, RBM6, SLC36A3, FECH, SACK1F, GDAP2, SRARP, C1orf167, STX8, AOAH, TRPV3, LAIR1, NPFFR1, DOCK5, CACNB4, RBMY2FP, MEFV, OPRD1, RP11-74M13.4, AC009967.3, RP11-307A17.2
